SON (SON DNA and RNA binding protein)
Homo sapiens, ChEA3 tissue library, brain

Content: genes co-expressed with the factor in samples of this tissue

Co-expressed genes (300):
C21orf140, UMODL1, ITSN1, DSCR8, DSTNP1, SAMSN1, CH507-9B2.1, VDAC2P1, SLC5A3, CH507-9B2.4, TRAPPC10, LIPI, DYRK1A, ABCG1, NCAM2, KRTAP11-1, ERG, POLR2CP1, RNGTTP1, METTL21AP1, GAPDHP16, AP000295.9, AF165138.7, PDXK, CBR3,
AF121897.4, LLPHP2, EVA1C, PWP2, RPL18AP2, AP000322.53, CH507-396I9.3, FBXW11P1, RBM11, SSR4P1, RP11-718M20.5, RPS26P5, BACH1, DNMT3L, CH507-152C13.3, RBPMSLP, ITGB2, RPL12P9, DSCR4, TMEM97P1, SYNJ1, CLDN8, TCP10L, IFNAR1, AGPAT3,
ETS2, TRPM2, MORC3, MRPL51P2, RIPK4, MAP3K7CL, USP25, SMIM11, BRWD1, FTCD, RPS26P4, TIMM9P2, B3GALT5, UBASH3A, TSPEAR, HMGN1P2, DIP2A, ICOSLG, FDX1P2, RPS9P1, DNAJC28, URB1, SLC37A1, PCBP3, TMPRSS2,
DSCAM, KRTAP8-1, TPT1P1, RP11-2H8.3, DOP1B, ZBTB21, ADARB1, ZNF299P, SPATC1L, AP001425.14, MX2, SLC6A19, TPTE, KCNE2, DPRXP5, KRTAP7-1, C2CD2, IL10RB, ADAMTS5, MCM3AP, KRTAP6-1, PRDM15, SH3BGR, PRM1, NRIP1,
PRM2, HLCS, KRTAP19-8, RIMKLBP1, CLIC6, GRIK1, H2BC1, APP, HSPA13, BP-21201H5.1, ERLEC1P1, TMPRSS3, LTN1, AIRE, SNRPGP4, PFKL, KRTAP8-2P, VPS26C, RBMX2P1, AP000563.2, TTC3, IGSF5, AL354822.1, SLC6A6P1, RUNX1,
PKNOX1, PCBP2P1, PAXBP1, RPL39P40, DEFB124, SPATA20P1, RSPH1, SIM2, CRYAA, IFNAR2, TCP10L2, RP11-45M22.4, CYCSP42, HUNK, RNF6P1, TMEM50B, IFNGR2, LCA5L, KCNE1, PRMT2, CH507-9B2.9, LRRC3, OLIG2, TEKT4P2, FAM3B,
ADAMTS1, PCNT, CLDN14, TEKT4, PCP4, SETD4, RIMKLB, CH507-9B2.3, CH507-42P11.8, SNX19P3, NEK4P1, PRKG1, KRTAP20-1, LOC102723475, CBR1, C21orf91, HEMK2, ZNF532, HSF2BP, RP5-877J2.1, BACE2, ABCC13, ASTN2, PNISR, SIK1,
USP16, ZC3H11D, DDX17, RAD23BP3, ATP5MFP1, UBR4, GABPA, PPP1R2P2, ANKRD20A1, ZNF471, RP11-153M7.3, RDH16, KRTAP20-4, USF1P1, ERVFRD-1, CLDN17, GET1, H2AC1, PCDHA4, PDE9A, POGZ, SMG1, DONSON, ABCC9, KCNJ6,
PARP15, RPL37P3, KMT2E, POFUT2, FSIP2, SHISA9, AP000275.64, BP-2171C21.6, WDR4, U2AF1, CLN5, SLC6A6, CCDC88A, RASEF, TPH2, SLC2A5, OGA, ZNF292, DYNAP, ZSCAN30, CFLAR, EFHC1, CHD9, SPTLC3, KMT2C,
XAF1, MTND5P1, AKAP13, RP11-262H14.5, CH507-9B2.5, KYNU, PHIP, OLIG1, H2AZP1, TIGD1, ANKRD36C, JAM2, HTN1, SZT2, CTNND1, RPAP2, NSD3, CFAP69, RUNX2, GADL1, SREK1, FOXG1, WDPCP, ERVW-1, DNAJC10,
SCAF4, CYSLTR1, ACSM2A, MPDZ, SULT1B1, CTD-2554C21.2, FRK, INTU, TCAF2, AHI1, MORC4, WSB1, FAM241A, SFT2D2, ZNF638, ORC4, ANKRD20A3P, TMEM212, CCDC125, UBE3A, ADAM32, CREB5, EXOSC3P1, FAM228B, OGT,
TTC3P1, AL023806.1, CLASP1, RNF213, ODF2L, RP11-206L10.2, SPEN, ANKRD36, RBM25, TUBA3C, OPHN1, RBM5, MIPOL1, MTCYBP21, IRGC, KCNE4, TCP10L3, FBXO15, DMTF1, RWDD2B, KRTAP20-3, ATP10B, PUM2, N4BP2L2, KLRD1
